postsynaptic specialization membrane of symmetric synapse
Bos taurus, Gene Ontology annotations

The membrane component of the postsynaptic specialization of a symmetric synapse. This is the region of the postsynaptic membrane in which the population of neurotransmitter receptors involved in synaptic transmission are concentrated.

Identifier: GO:0099164
Parent terms: is a postsynaptic specialization membrane; part of postsynaptic specialization of symmetric synapse
Aspect: cellular component
Evidence codes: IEA electronic annotation

Genes annotated directly (1):
- MKLN1 (muskelin 1): is active in, IEA
